Phenotype: lifespan: increased
Species: Saccharomyces cerevisiae S288C
Database: Saccharomyces Genome Database phenotype annotations
Description: The duration of the life of an individual organism.

Genes whose perturbation gives this phenotype (96):
- TSA1 (thioredoxin peroxidase TSA1): overexpression, classical genetics PMID:27264606
- YMR316C-A (uncharacterized protein): null, systematic mutation set, cells stored on YPD plates at 4 deg C for 5 years, hibernating lifespan extended PMID:20157578
- YGR182C: null, systematic mutation set, cells stored on YPD plates at 4 deg C for 5 years, hibernating lifespan extended PMID:20157578
- YPL114W: null, systematic mutation set, cells stored on YPD plates at 4 deg C for 5 years, hibernating lifespan extended PMID:20157578
- OPY1 (Opy1p): null, systematic mutation set, cells stored on YPD plates at 4 deg C for 5 years, hibernating lifespan extended PMID:20157578
- YAT1 (carnitine O-acetyltransferase YAT1): null, systematic mutation set, cells stored on YPD plates at 4 deg C for 5 years, hibernating lifespan extended PMID:20157578
- TNA1 (Tna1p): null, systematic mutation set, cells stored on YPD plates at 4 deg C for 5 years, hibernating lifespan extended PMID:20157578
- AIM46 (Aim46p): null, systematic mutation set, cells stored on YPD plates at 4 deg C for 5 years, hibernating lifespan extended PMID:20157578
- THI2 (Thi2p): null, systematic mutation set, cells stored on YPD plates at 4 deg C for 5 years, hibernating lifespan extended PMID:20157578
- CMR2 (Cmr2p): null, systematic mutation set, cells stored on YPD plates at 4 deg C for 5 years, hibernating lifespan extended PMID:20157578
- CRH1 (transglycosylase): null, systematic mutation set, cells stored on YPD plates at 4 deg C for 5 years, hibernating lifespan extended PMID:20157578
- TEM1 (Ras family GTPase TEM1): null, systematic mutation set, cells stored on YPD plates at 4 deg C for 5 years, hibernating lifespan extended PMID:20157578
- UBR2 (putative ubiquitin-protein ligase UBR2): null, systematic mutation set, cells stored on YPD plates at 4 deg C for 5 years, hibernating lifespan extended PMID:20157578
- IMO32 (Imo32p): null, systematic mutation set, cells stored on YPD plates at 4 deg C for 5 years, hibernating lifespan extended PMID:20157578
- RPL35B (60S ribosomal protein uL29 RPL35B): null, systematic mutation set, cells stored on YPD plates at 4 deg C for 5 years, hibernating lifespan extended PMID:20157578
- GLO4 (hydroxyacylglutathione hydrolase GLO4): null, systematic mutation set, cells stored on YPD plates at 4 deg C for 5 years, hibernating lifespan extended PMID:20157578
- YGR122W (uncharacterized protein): null, systematic mutation set, cells stored on YPD plates at 4 deg C for 5 years, hibernating lifespan extended PMID:20157578
- RDH54 (DNA-dependent ATPase RDH54): null, systematic mutation set, cells stored on YPD plates at 4 deg C for 5 years, hibernating lifespan extended PMID:20157578
- YNL034W (uncharacterized protein): null, systematic mutation set, cells stored on YPD plates at 4 deg C for 5 years, hibernating lifespan extended PMID:20157578
- REC8 (Rec8p): null, systematic mutation set, cells stored on YPD plates at 4 deg C for 5 years, hibernating lifespan extended PMID:20157578
- NNR2 (NADHX dehydratase): null, systematic mutation set, cells stored on YPD plates at 4 deg C for 5 years, hibernating lifespan extended PMID:20157578
- BMT2 (25S rRNA (adenine2142-N1)-methyltransferase): null, systematic mutation set, cells stored on YPD plates at 4 deg C for 5 years, hibernating lifespan extended PMID:20157578
- PRM3 (pheromone-regulated protein PRM3): null, systematic mutation set, cells stored on YPD plates at 4 deg C for 5 years, hibernating lifespan extended PMID:20157578
- RCO1 (Rco1p): null, systematic mutation set, cells stored on YPD plates at 4 deg C for 5 years, hibernating lifespan extended PMID:20157578
- GPA1 (guanine nucleotide-binding protein subunit alpha): null, systematic mutation set, cells stored on YPD plates at 4 deg C for 5 years, hibernating lifespan extended PMID:20157578
- YLL054C (uncharacterized protein): null, systematic mutation set, cells stored on YPD plates at 4 deg C for 5 years, hibernating lifespan extended PMID:20157578
- DNM1 (dynamin-related GTPase DNM1): null, classical genetics PMID:17173038
- IRC21 (Irc21p): null, systematic mutation set, cells stored on YPD plates at 4 deg C for 5 years, hibernating lifespan extended PMID:20157578
- GTO1 (omega-class glutathione transferase): null, systematic mutation set, cells stored on YPD plates at 4 deg C for 5 years, hibernating lifespan extended PMID:20157578
- LSC1 (succinate--CoA ligase (GDP-forming) subunit alpha): null, systematic mutation set, cells stored on YPD plates at 4 deg C for 5 years, hibernating lifespan extended PMID:20157578
- YLH47 (Ylh47p): null, systematic mutation set, cells stored on YPD plates at 4 deg C for 5 years, hibernating lifespan extended PMID:20157578
- IOC2 (Ioc2p): null, systematic mutation set, cells stored on YPD plates at 4 deg C for 5 years, hibernating lifespan extended PMID:20157578
- YBR300C: null, systematic mutation set, cells stored on YPD plates at 4 deg C for 5 years, hibernating lifespan extended PMID:20157578
- NDE1 (NADH-ubiquinone reductase (H(+)-translocating) NDE1): null, classical genetics, after 24 days, displayed a substantially higher survival rate than wildtype PMID:16436509
- DPB4 (DNA polymerase epsilon noncatalytic subunit): null, systematic mutation set, cells stored on YPD plates at 4 deg C for 5 years, hibernating lifespan extended PMID:20157578
- YGL042C: null, systematic mutation set, cells stored on YPD plates at 4 deg C for 5 years, hibernating lifespan extended PMID:20157578
- NDI1 (NADH-ubiquinone reductase (H(+)-translocating) NDI1): null, classical genetics, after 24 days, displayed a substantially higher survival rate than wildtype PMID:16436509
- YJL169W: null, systematic mutation set, cells stored on YPD plates at 4 deg C for 5 years, hibernating lifespan extended PMID:20157578
- ADR1 (DNA-binding transcription factor ADR1): null, systematic mutation set, cells stored on YPD plates at 4 deg C for 5 years, hibernating lifespan extended PMID:20157578
- YGR259C: null, systematic mutation set, cells stored on YPD plates at 4 deg C for 5 years, hibernating lifespan extended PMID:20157578
- YIL100W: null, systematic mutation set, cells stored on YPD plates at 4 deg C for 5 years, hibernating lifespan extended PMID:20157578
- EAF3 (Eaf3p): null, systematic mutation set, cells stored on YPD plates at 4 deg C for 5 years, hibernating lifespan extended PMID:20157578
- PUG1 (Pug1p): null, systematic mutation set, cells stored on YPD plates at 4 deg C for 5 years, hibernating lifespan extended PMID:20157578
- ENT3 (Ent3p): null, systematic mutation set, cells stored on YPD plates at 4 deg C for 5 years, hibernating lifespan extended PMID:20157578
- RUB1 (NEDD8 family protein RUB1): null, systematic mutation set, cells stored on YPD plates at 4 deg C for 5 years, hibernating lifespan extended PMID:20157578
- YBR137W (uncharacterized protein): null, systematic mutation set, cells stored on YPD plates at 4 deg C for 5 years, hibernating lifespan extended PMID:20157578
- MBP1 (transcription factor MBP1): null, systematic mutation set, cells stored on YPD plates at 4 deg C for 5 years, hibernating lifespan extended PMID:20157578
- YPL108W (uncharacterized protein): null, systematic mutation set, cells stored on YPD plates at 4 deg C for 5 years, hibernating lifespan extended PMID:20157578
- BUD2 (GTPase-activating protein BUD2): null, systematic mutation set, cells stored on YPD plates at 4 deg C for 5 years, hibernating lifespan extended PMID:20157578
- CUP9 (Cup9p): null, systematic mutation set, cells stored on YPD plates at 4 deg C for 5 years, hibernating lifespan extended PMID:20157578
- IPT1 (inositolphosphotransferase): null, classical genetics PMID:16527275
- YMR075C-A (uncharacterized protein): null, systematic mutation set, cells stored on YPD plates at 4 deg C for 5 years, hibernating lifespan extended PMID:20157578
- SKN1 (beta-glucan synthesis-associated protein SKN1): null, classical genetics PMID:16527275
- RAD16 (DNA repair protein RAD16): null, systematic mutation set, cells stored on YPD plates at 4 deg C for 5 years, hibernating lifespan extended PMID:20157578
- DAP1 (Dap1p): null, systematic mutation set, cells stored on YPD plates at 4 deg C for 5 years, hibernating lifespan extended PMID:20157578
- YGL165C: null, systematic mutation set, cells stored on YPD plates at 4 deg C for 5 years, hibernating lifespan extended PMID:20157578
- SPO71 (Spo71p): null, systematic mutation set, cells stored on YPD plates at 4 deg C for 5 years, hibernating lifespan extended PMID:20157578
- WTM2 (transcriptional modulator): null, systematic mutation set, cells stored on YPD plates at 4 deg C for 5 years, hibernating lifespan extended PMID:20157578
- YCL042W (uncharacterized protein): null, systematic mutation set, cells stored on YPD plates at 4 deg C for 5 years, hibernating lifespan extended PMID:20157578
- PNC1 (nicotinamidase): null, systematic mutation set, cells stored on YPD plates at 4 deg C for 5 years, hibernating lifespan extended PMID:20157578
- ALK1 (protein kinase ALK1): null, systematic mutation set, cells stored on YPD plates at 4 deg C for 5 years, hibernating lifespan extended PMID:20157578
- RBG1 (GTP-binding protein RBG1): null, systematic mutation set, cells stored on YPD plates at 4 deg C for 5 years, hibernating lifespan extended PMID:20157578
- HOS4 (Hos4p): null, systematic mutation set, cells stored on YPD plates at 4 deg C for 5 years, hibernating lifespan extended PMID:20157578
- LIH1 (putative lipase): null, systematic mutation set, cells stored on YPD plates at 4 deg C for 5 years, hibernating lifespan extended PMID:20157578
- YLL056C (uncharacterized protein): null, systematic mutation set, cells stored on YPD plates at 4 deg C for 5 years, hibernating lifespan extended PMID:20157578
- YFS1 (Yfs1p): null, systematic mutation set, cells stored on YPD plates at 4 deg C for 5 years, hibernating lifespan extended PMID:20157578
- RPL22B (60S ribosomal protein eL22 RPL22B): null, systematic mutation set, cells stored on YPD plates at 4 deg C for 5 years, hibernating lifespan extended PMID:20157578
- DIT1 (Dit1p): null, systematic mutation set, cells stored on YPD plates at 4 deg C for 5 years, hibernating lifespan extended PMID:20157578
- FLC1 (flavin adenine dinucleotide transporter): null, systematic mutation set, cells stored on YPD plates at 4 deg C for 5 years, hibernating lifespan extended PMID:20157578
- YEA4 (Yea4p): null, systematic mutation set, cells stored on YPD plates at 4 deg C for 5 years, hibernating lifespan extended PMID:20157578
- SNC2 (SNAP receptor SNC2): null, systematic mutation set, cells stored on YPD plates at 4 deg C for 5 years, hibernating lifespan extended PMID:20157578
- BNA7 (arylformamidase): null, systematic mutation set, cells stored on YPD plates at 4 deg C for 5 years, hibernating lifespan extended PMID:20157578
- PDP3 (Pdp3p): null, systematic mutation set, cells stored on YPD plates at 4 deg C for 5 years, hibernating lifespan extended PMID:20157578
- AAN1 (Aan1p): null, systematic mutation set, cells stored on YPD plates at 4 deg C for 5 years, hibernating lifespan extended PMID:20157578
- YSW1 (Ysw1p): null, systematic mutation set, cells stored on YPD plates at 4 deg C for 5 years, hibernating lifespan extended PMID:20157578
- RUP1 (Rup1p): null, systematic mutation set, cells stored on YPD plates at 4 deg C for 5 years, hibernating lifespan extended PMID:20157578
- ABZ2 (aminodeoxychorismate lyase ABZ2): null, systematic mutation set, cells stored on YPD plates at 4 deg C for 5 years, hibernating lifespan extended PMID:20157578
- HXT1 (hexose transporter HXT1): null, systematic mutation set, cells stored on YPD plates at 4 deg C for 5 years, hibernating lifespan extended PMID:20157578
- MKC7 (aspartyl protease): null, systematic mutation set, cells stored on YPD plates at 4 deg C for 5 years, hibernating lifespan extended PMID:20157578
- THI74 (Thi74p): null, systematic mutation set, cells stored on YPD plates at 4 deg C for 5 years, hibernating lifespan extended PMID:20157578
- PMP2 (proteolipid ATPase): null, systematic mutation set, cells stored on YPD plates at 4 deg C for 5 years, hibernating lifespan extended PMID:20157578
- PTC3 (type 2C protein phosphatase PTC3): null, systematic mutation set, cells stored on YPD plates at 4 deg C for 5 years, hibernating lifespan extended PMID:20157578
- CPR8 (peptidylprolyl isomerase family protein CPR8): null, systematic mutation set, cells stored on YPD plates at 4 deg C for 5 years, hibernating lifespan extended PMID:20157578
- UBC4 (E2 ubiquitin-conjugating protein UBC4): null, systematic mutation set, cells stored on YPD plates at 4 deg C for 5 years, hibernating lifespan extended PMID:20157578
- MEH1 (Meh1p): null, systematic mutation set, cells stored on YPD plates at 4 deg C for 5 years, hibernating lifespan extended PMID:20157578
- APD1 (Apd1p): null, systematic mutation set, cells stored on YPD plates at 4 deg C for 5 years, hibernating lifespan extended PMID:20157578
- CIT1 (citrate (Si)-synthase CIT1): null, systematic mutation set, cells stored on YPD plates at 4 deg C for 5 years, hibernating lifespan extended PMID:20157578
- TRX2 (thioredoxin TRX2): null, systematic mutation set, cells stored on YPD plates at 4 deg C for 5 years, hibernating lifespan extended PMID:20157578
- IRE1 (bifunctional endoribonuclease/protein kinase IRE1): null, systematic mutation set, cells stored on YPD plates at 4 deg C for 5 years, hibernating lifespan extended PMID:20157578
- HSP30 (Hsp30p): null, systematic mutation set, cells stored on YPD plates at 4 deg C for 5 years, hibernating lifespan extended PMID:20157578
- RPS11B (40S ribosomal protein uS17 RPS11B): null, systematic mutation set, cells stored on YPD plates at 4 deg C for 5 years, hibernating lifespan extended PMID:20157578
- FYV7 (Fyv7p): null, systematic mutation set, cells stored on YPD plates at 4 deg C for 5 years, hibernating lifespan extended PMID:20157578
- SEC28 (coatomer subunit epsilon): null, systematic mutation set, cells stored on YPD plates at 4 deg C for 5 years, hibernating lifespan extended PMID:20157578
- MRPS9 (mitochondrial 37S ribosomal protein uS9m MRPS9): null, systematic mutation set, cells stored on YPD plates at 4 deg C for 5 years, hibernating lifespan extended PMID:20157578
- MRP8 (Mrp8p): null, systematic mutation set, cells stored on YPD plates at 4 deg C for 5 years, hibernating lifespan extended PMID:20157578
- HIS2 (histidinol-phosphatase): null, systematic mutation set, cells stored on YPD plates at 4 deg C for 5 years, hibernating lifespan extended PMID:20157578
